microRNA set: midbrain-hindbrain boundary morphogenesis (GO:0021555)
Species: Homo sapiens
Database: miEAA, GO Annotations indirect mature

microRNAs (20):
- hsa-miR-1-3p
- hsa-miR-1304-3p
- hsa-miR-1343-3p
- hsa-miR-146a-5p
- hsa-miR-216a-5p
- hsa-miR-324-3p
- hsa-miR-3605-3p
- hsa-miR-448
- hsa-miR-4772-3p
- hsa-miR-5197-5p
- hsa-miR-652-3p
- hsa-miR-6722-5p
- hsa-miR-6736-3p
- hsa-miR-6742-3p
- hsa-miR-6774-3p
- hsa-miR-6783-3p
- hsa-miR-6787-3p
- hsa-miR-6852-5p
- hsa-miR-6890-3p
- hsa-miR-939-3p
